translesion synthesis
Rattus norvegicus, Gene Ontology annotations

The replication of damaged DNA by synthesis across a lesion in the template strand; a specialized DNA polymerase or replication complex inserts a defined nucleotide across from the lesion which allows DNA synthesis to continue beyond the lesion. This process can be mutagenic depending on the damaged nucleotide and the inserted nucleotide.

Identifier: GO:0019985
Synonyms: bypass DNA synthesis
Parent terms: is a DNA damage tolerance; is a DNA synthesis involved in DNA replication
Child terms with annotated genes: error-prone translesion synthesis (10); error-free translesion synthesis (2)
Aspect: biological process
Evidence codes: IBA biological aspect of ancestor; IEA electronic annotation; ISO sequence orthology; ISS sequence or structural similarity

Genes annotated directly (7):
- Faap20 (FA core complex associated protein 20): involved in, ISS; ISO
- LOC100363428 (PCNA-associated factor-like): involved in, IBA
- Pclaf (PCNA clamp associated factor): involved in, ISS; IBA; ISO
- Pcna (proliferating cell nuclear antigen): involved in, ISS; IBA; IEA; ISO
- Poli (DNA polymerase iota): acts upstream of or within, ISO | involved in, IEA; ISO
- Sprtn (SprT-like N-terminal domain): involved in, ISS; IBA; IEA; ISO
- Vcp (valosin-containing protein): involved in, ISS; IEA; ISO

Genes annotated directly: involved in, IEA; ISO (6):
- Rev3l (REV3 like, DNA directed polymerase zeta catalytic subunit)
- Polk (DNA polymerase kappa)
- Polh (DNA polymerase eta)
- Zbtb1 (zinc finger and BTB domain containing 1)
- Rev1 (REV1, DNA directed polymerase)
- Dtl (denticleless E3 ubiquitin protein ligase adapter)

Genes annotated directly: involved in, ISO (5):
Haus3, Mad2l2, Parp10, Poln, Primpol

Further genes annotated to more specific terms (6):
Polq, Pold3, Pole2, Pold1, Pold2, Poldip2
